NFXL1 (Homo sapiens): relations recorded in curated interaction databases

NFXL1 interacts with AIFM1 (BioGRID) [PMID 33961781]; ALDH3B2 (BioGRID) [PMID 33961781]; ALPI (BioGRID) [PMID 33961781]; ARSA (BioGRID) [PMID 33961781]; ASIC4 (BioGRID) [PMID 33961781]; AURKA (BioGRID) [PMID 28218735]; BSG (BioGRID) [PMID 33961781]; CANX (IntAct/BioGRID) [PMID 29568061, 35271311]; CCDC47 (BioGRID) [PMID 35271311]; CCNF (BioGRID) [PMID 36114006]; CDK20 (BioGRID) [PMID 33961781]; CELA3A (BioGRID) [PMID 33961781]; CFTR (IntAct) [PMID 36012204]; CKAP4 (BioGRID) [PMID 34079125]; CLINT1 (BioGRID) [PMID 22939629]; CUL3 (BioGRID) [PMID 35563538]; DDOST (BioGRID) [PMID 35271311]; DDRGK1 (BioGRID) [PMID 32807901]; DHDH (BioGRID) [PMID 33961781]; EGFR (IntAct/BioGRID) [PMID 35384245]; EGLN3 (BioGRID) [PMID 26972000]; EMD (BioGRID) [PMID 34079125]; ESR2 (BioGRID) [PMID 29509190]; FBXW7 (BioGRID) [PMID 33658012]; FFAR1 (BioGRID) [PMID 33961781].
NFXL1 interacts with FOXL1 (IntAct/BioGRID) [PMID 25609649]; FZD7 (BioGRID) [PMID 33961781]; GLMP (BioGRID) [PMID 33961781]; GPR182 (BioGRID) [PMID 33961781]; GPR45 (BioGRID) [PMID 33961781]; GRHL1 (IntAct) [PMID 35013237]; H3C13 (BioGRID) [PMID 29104064]; H3C14 (BioGRID) [PMID 29104064]; H3C15 (BioGRID) [PMID 29104064]; H4C1 (BioGRID) [PMID 30804502]; H4C11 (BioGRID) [PMID 30804502]; H4C12 (BioGRID) [PMID 30804502]; H4C13 (BioGRID) [PMID 30804502]; H4C14 (BioGRID) [PMID 30804502]; H4C15 (BioGRID) [PMID 30804502]; H4C16 (BioGRID) [PMID 30804502]; H4C2 (BioGRID) [PMID 30804502]; H4C3 (BioGRID) [PMID 30804502]; H4C4 (BioGRID) [PMID 30804502]; H4C5 (BioGRID) [PMID 30804502]; H4C6 (BioGRID) [PMID 30804502]; H4C8 (BioGRID) [PMID 30804502]; H4C9 (BioGRID) [PMID 30804502]; HSCB (IntAct/BioGRID) [PMID 28380382]; HSD3B7 (BioGRID) [PMID 34079125].
NFXL1 interacts with HSPA12A (BioGRID) [PMID 33961781]; HYAL1 (BioGRID) [PMID 33961781]; ILF3 (BioGRID) [PMID 22939629]; KLRD1 (BioGRID) [PMID 33961781]; LMBR1L (BioGRID) [PMID 31073040]; LPIN3 (BioGRID) [PMID 33961781]; LRRC25 (BioGRID) [PMID 33961781]; LRRC59 (BioGRID) [PMID 34079125]; LRRN4CL (BioGRID) [PMID 33961781]; MAGEA9 (BioGRID) [PMID 33961781]; MAGEA9B (BioGRID) [PMID 33961781]; MFSD4A (BioGRID) [PMID 33961781]; MGARP (BioGRID) [PMID 33961781]; MYC (BioGRID) [PMID 29467282]; NAAA (BioGRID) [PMID 33961781]; NAGA (BioGRID) [PMID 33961781]; NAXD (BioGRID) [PMID 33961781]; NCEH1 (BioGRID) [PMID 33961781]; NTRK1 (IntAct/BioGRID) [PMID 35384245]; NTRK3 (IntAct/BioGRID) [PMID 35384245]; NUBP2 (BioGRID) [PMID 33961781]; OST4 (BioGRID) [PMID 35271311]; OTULINL (BioGRID) [PMID 31056421]; PLEKHA4 (BioGRID) [PMID 31091453]; PPP1R15A (IntAct) [PMID 29109149].
NFXL1 interacts with PRKN (BioGRID) [PMID 35509820]; PRTN3 (BioGRID) [PMID 33961781]; RAMP3 (BioGRID) [PMID 33961781]; RCCD1 (BioGRID) [PMID 33961781]; RIPK4 (IntAct/BioGRID) [PMID 26972000]; RNF2 (BioGRID) [PMID 24457600]; RNF4 (BioGRID) [PMID 29180619]; RNF43 (BioGRID) [PMID 35676246]; RNF8 (BioGRID) [PMID 35831895]; RPN1 (BioGRID) [PMID 35271311]; RPN2 (BioGRID) [PMID 35271311]; SARM1 (BioGRID) [PMID 21903422]; SEC61B (BioGRID) [PMID 32788342, 34079125]; SEC62 (BioGRID) [PMID 34079125]; SEC63 (BioGRID) [PMID 33957083]; SLC16A11 (IntAct) [PMID 28666119]; SLC25A22 (BioGRID) [PMID 33961781]; ST7 (BioGRID) [PMID 29395067]; STAU1 (BioGRID) [PMID 36232890]; STT3B (IntAct) [PMID 35384245]; STX4 (BioGRID) [PMID 34079125]; TMPO (BioGRID) [PMID 34079125]; TMPRSS11B (BioGRID) [PMID 33961781, 34709727]; TOMM20 (IntAct/BioGRID) [PMID 30021884]; TPR (IntAct/BioGRID) [PMID 30021884].
NFXL1 interacts with TUBA1A (IntAct/BioGRID) [PMID 29568061]; TUBA1C (BioGRID) [PMID 33961781]; TUBA4A (BioGRID) [PMID 33961781]; TUBB (BioGRID) [PMID 33961781]; TUBB2A (BioGRID) [PMID 33961781]; TUBB3 (BioGRID) [PMID 33961781]; TUBB4B (BioGRID) [PMID 33961781]; TYRO3 (BioGRID) [PMID 35384245]; VIRMA (BioGRID) [PMID 29507755]; WDFY2 (BioGRID) [PMID 26186194]; ZRANB1 (BioGRID) [PMID 35944360].